Organism: Homo sapiens
Source: Harmonizome dataset CCLE Cell Line Gene Expression Profiles
Set type: cell line
Association: gene-cell line associations by differential expression of gene across cell lines
Measurement: gene expression by microarray

High expression (725):
DACH2, KLHL17, B3GALT6, C1orf159, ZNF605, EFS, GOLGA3, EP400, PXMP2, NOC2L, LYSMD4, UBE2J2, NOC4L, DDX51, CHFR, STUM, FZD9, ATOH1, FBRSL1, FAM184A, MIAT, SNHG28, PANK4, C1QTNF12, PGAM5,
RLF, SDF4, TMTC4, DAAM1, COL9A2, HES4, DCUN1D2, ARHGEF9, POLE, SDR39U1, SMARCAD1, STIL, LOC100506314, ING4, CCDC77, ZNF26, ZMPSTE24, OBI1, ZMYM2, C14orf132, PROCA1, ATOH7, LHX3, GPR12, SPATA42,
NRIP2, SLITRK1, ATP4A, CNGA3, NNAT, TRIT1, SAMD11, ARHGEF7, RASGEF1B, MEG3, CYYR1, SOX2, DIS3, RHNO1, AMN1, POU4F3, EGFEM1P, PLA2G12A, LDB3, HDHD5-AS1, LOC283588, MFSD2A, RBM26-AS1, ZNF497, CCDC83,
DCLK3, SSX2IP, CFAP298, GPATCH2L, AKNAD1, SLITRK4, ST8SIA3, LINGO2, NELL1, C17orf100, DPYSL5, ZNF384, LHFPL4, DACT1, ENO2, MYCL, ACVR2B, MYO6, TAGLN3, RND2, ZNF518B, ABCA5, CAP1, GPR137C, EED,
ALX3, DACH1, MICAL2, CALN1, ACYP1, TMEM31, COL25A1, CDC7, ZFP90, PARP6, GDF9, PRMT8, PNN, AGAP1, RBM26, SAXO6, SH3GL2, ZXDC, LHFPL5, ZNF334, LOC645321, RPS6KA5, CCDC177, SERAC1, PPT1,
TRO, SNORD114-3, ZIC3, TUBGCP3, SOX11, POU4F1, MELTF-AS1, MYO15A, CBLN1, ADAD1, DCDC1, MTURN, L3MBTL4, CNKSR2, DLK1, FRYL, HDAC6, OLIG1, PCID2, USP11, RPPH1, CELSR3, CHAMP1, KCTD19, C12orf56,
ZSCAN30, CLRN1, PAXBP1-AS1, LUC7L3, KDM5A, NHLH1, PPM1E, SPSB4, CLCN5, KCNH6, ADD2, RAVER2, ONECUT2, SLC5A10, USH2A, RBM24, PHOX2B, ROBO2, ELAPOR2, HS6ST3, NAALADL1, ENOX2, ATP6V1G2, DNAJC27, KCNH5,
SHC2, FSD1L, DDX25, CER1, SHE, ELAVL4, CEP192, CEP131, PAQR3, RTN4RL2, WASF1, MYOZ3, PLAAT1, LOC643355, ZNF397, UBR7, MGC2889, FGF12, PRKG2, LOC400099, TUG1, TEX30, FOXE3, THSD7B, CBLN4,
TAF7L, POLD3, CRMP1, KSR2, POLR1HASP, C21orf58, NECAP1, DMTF1, KAT14, DDHD1, LRRC7, FBXO45, MCM3AP-AS1, DIDO1, CNTLN, WDFY3-AS2, SS18L1, BRSK1, NEFL, DYNLT2B, SOWAHA, PPP1R10, ARHGAP21, LOC441204, NEXMIF,
ZNF711, AFDN-DT, MCM2, CPSF3, ZNF236, CFAP61, CLEC4F, RUNX1T1, CCP110, GRK4, SALL2, GABRB3, ZGRF1, LOC100130219, HNRNPA0, TFDP1, UBXN7, KLHDC8A, FAM162B, ARL6IP6, CLUL1, KCNC1, ATP2B3, TBC1D24, TMEM97,
TPI1, WDHD1, CKAP2, VANGL2, MAB21L1, RIPPLY3, FBLL1, FOXM1, RADIL, MAGEF1, SLC36A4, ZNF248, POLA1, INSM1, TNNI1, KIF1A, SESTD1, SSTR2, LOC730236, ZBTB8B, APEX1, MZT1, GNAT3, CA10, DDX11,
ARGLU1, ZNF514, TRIM45, ITFG2, FNDC5, ZBTB5, RAD51AP1, CDCA7L, SECISBP2, SLC24A2, TAL2, RBFOX1, HGC6.3, MTMR9LP, RMI2, MSL1, DCHS1, DCAF7, GAPDH, CD8B, SYN2, ING1, CD200, ITGB3BP, UNC80,
ARHGEF26, RDM1, NAXD, ERICH3, RPS6KA6, VWA5B2, DNAAF2, ZCCHC18, RASD2, NEUROD4, SRSF5, CACHD1, RAP2A, FAM234B, PIP4P1, BEND5, ZNF835, ADPRHL1, UBE3A, TTC3, PPP1R3E, CABS1, NT5M, H1-10, GPR173,
GHRH, BSN, PSIP1, SLC35D3, TDRD10, ZNF548, YEATS2, LOC100507564, JAM3, GCK, DGCR5, TGIF2, MTMR4, SLC26A10P, ZFHX2, GNG8, RBM4B, C17orf75, FBXO15, SNAP91, LOC100507534, ACTL6B, RFC4, DICER1-AS1, BAG5,
SALL3, MXD3, MAP2, ODAD4, LINC00526, TXNDC16, LOC100506379, UPF3A, SEMA5B, HES5, PJA1, NAPB, MIB1, REM2, ABHD18, LOC93622, SDHAF4, ZNF606, ST6GALNAC5, APBB2, KLHL25, MEX3A, GMEB2, TBCCD1, POU4F2,
MED17, ESRRG, NCAPD2, ACVR2A, LRFN5, MRFAP1L1, MAGI3, SOCS7, GPR6, BRWD3, PGR, PCDH19, LOC730098, PNISR, RTL5, PIN4, GAREM2, C2orf81, ATL1, LOC284648, ARHGAP36, LHX9, EFHC1, PLEKHA5, MBTD1,
THAP9, SHF, SETD5, CALCB, ZNF3, CCDC15, TRA2B, EQTN, KIDINS220, ARK2C, DOP1A, PHB2, MPPED2, SORCS3, TAFA1, PPEF1, KIF19, RNF168, DYDC2, RBM10, C1orf52, SYN3, CNMD, RTN3, SCAPER,
ENAH, PPIA, TLX2, LOC100507217, RAD52, EBF3, TBL1X, PHF21B, SPEN-AS1, GRIPAP1, PDZRN3, WNK1, HYLS1, H3-3B, DGLUCY, FANCL, ZNF821, PATE2, GPRASP3, SPAG9, FIGNL1, NUDCD3, MAGEB18, TYMSOS, ZNF512,
IRX2, ROR2, KCNH8, ALPK3, ZKSCAN2, REC8, NBEA, NRXN3, INSC, C3orf80, LOC283731, AMOTL1, EMX2OS, DPP10, CFAP20DC, COBL, SPMIP5, TCP10L, NDRG4, ZBED8, CIB2, TDP1, PARD6G, CHRNA1, RAB2B,
IGFBP2, NHLH2, CASP8AP2, TXNRD3, CBX3P2, EMSY, TUBB2B, TNIK, ZNF232, SRGAP3, USP1, HES6, CMTM7, GOLGA8A, PIBF1, KCND2, PSMC3IP, RBPJ, LOC90246, CDKL3, RNF157, EXOC5, FAXC, BIVM, NCAPD3,
CACNB2, CABLES2, MAGI1, ROBO3, HUWE1, FOXN4, TPGS2, NRSN1, SNAP25, KCNH7, GPC3, UPF3B, CENPV, CRYGS, MYT1, KCNQ3, SLC17A6, TXNL4A, CRACR2A, HFM1, CHN2, HIP1, DICER1, ZFP14, JAM2,
GPR155, NEUROD2, COL22A1, KBTBD12, CBX3, ZNF182, RCOR2, NUDT11, ZNF292, EFR3B, ZNF436-AS1, CHD7, GPRASP1, DCHS2, WDR53, EEIG2, SNRPE, CISD2, ZNF324, RTN1, ADCYAP1R1, TIGD4, IVNS1ABP, INSM2, BTBD17,
STAG2, NALF2, SYNRG, SBK1, ZBTB18, TDRD3, ADNP2, HADH, HMGB3, CGNL1, DNAJC3-DT, YPEL1, RBBP8, HS3ST5, AQP4, PEG3, TKTL1, GRIA2, CCDC87, FGF9, LIN52, CUL4A, ZNF133, HSBP1, ZKSCAN7,
EBF1, ZC3H14, SIX1, MFSD8, DKFZP586I1420, KALRN, KRTAP17-1, HDGFL3, DPY19L1P1, BRICD5, PPM1D, INTS6-AS1, SP3, IDH2, ZNF516, NASP, SNHG10, ERICH6, SLC22A17, PRELID3A, KYAT1, LOC100294362, DSN1, CITED1, TMCC2,
OLIG2, BTBD7, CCNE2, CENPU, BEX2, FANCI, QRFPR, APBB1, GRIA4, CDH24, IPO8, CDH23, KYAT3, LRRC20, RFX3, IQCB1, MAP6, SIX6, CELF4, CLASP1, CHST8, PHYHIPL, DCAKD, WDFY3, PUM2,
SMC1A, FRS3, CDK5R1, POPDC2, HPCA, CHAF1B, L2HGDH, ZBTB14, G2E3, KIAA0232, RPRML, ELAVL3, TMSB15A, ELAVL1, SRSF6, GPR171, NELL2, DPY19L2, LOC100128288, ST7-AS1, PAX6, FOXG1, ZSWIM6, ANO5, STARD9,
ZEB1-AS1, SLC25A53, BLTP3A, ZNF250, CTPS1, VASH2, ZKSCAN1, INKA2, ZIM2, HS3ST4, DPY30, LHFPL3, SRSF12, ZNF254, PANK2, MNAT1, ZNF135, HCN3, BEX1, ZNF362, FIMP1, PCGF2, WSB1, DCUN1D5, NEUROD1,
ARG2, UTP14C, ADGRB3, LRRC43, HUNK, SKP1, GRM8, RAD54L, WDR17, GLRB, C14orf93, SALL4, ZSWIM5, SIX4, LMOD2, VEZF1, EPCIP-AS1, ZNF287, CEP68, PKD1L2, ADGRB2, BRIP1, BEX4, RASSF10, TRPT1,
PCDHA9, MARCKSL1, KDM1A, METTL3, RAB3C, FZD3, FXYD6, ZNF551, ELOVL2, XCL1, LOC150051, RNF138, MAPT, PEG3-AS1, FKBP4, NHSL1, CBX5, ZNF502, NDUFA9, DMXL2, BOD1L1, KMT2A, RIMS3, AFDN, MYEF2

Low expression (630):
OTX2, COQ10B, INF2, ARHGEF1, TOP1MT, AHCYL2, BOLL, RAX, SLC8B1, MS4A6E, FAM209B, SPRYD3, LINC00310, ABCD1, PHOX2A, PUSL1, DTWD2, DPP9, DNPEP, CES1P1, RFX2, CELA2A, TRADD, JADE2, HOXC8,
UBIAD1, SLC35C1, BCL7C, SYNDIG1, DCTN6, LOC100507630, PCDH1, TAGLN2, RFX1, LCN10, FLJ16779, H2BC14, TAOK3, OR2W1, MYO7B, LYLDT1, ATP1A2, POLD4, ANKRD52, SRM, MFN2, TBX21, FYB1, NCAM2, SIPA1,
ARHGAP1, ACO1, FOXJ2, RARG, BLVRB, MORN1, JOSD2, KRT13, CAPN1, SAT1, AHSP, CABP2, TICAM1, MIR22HG, RER1, PM20D1, CCDC159, ICOSLG, LPAR5, ACY3, OPA3, ZNF641, TUBA3C, CIB1, RRAS,
AURKAIP1, DDX54, ZBTB32, USHBP1, ZYX, SAT2, SLC12A4, GPR68, HELZ2, ABHD12B, LCNL1, MTUS2, RNH1, DCBLD1, ABCB11, NOD1, GUCY2C, ARSA, HDAC7, LOC100130872, TAP1, TPRG1L, TMOD3, OSTM1, CASTOR1,
PRSS1, TMEM127, FLJ30679, MIIP, SCUBE1, SMOX, ARPC2, LINC02860, ANGPTL3, STIM1, ODAD1, TMBIM4, ELOVL1, SP100, TMBIM6, HMGCS2, ORAI1, TRIM35, NANS, TEKT3, SNORC, NAT1, TM2D2, ZMAT3, GNPTAB,
FTCDNL1, TRIM21, HES7, ST13, TMEM207, PLEKHA4, TMEM63A, PNPLA5, SERPINA3, LSM1, CLIC1, MAJIN, TRH, FUT6, RORC, BIRC7, GLUD2, ZNF473CR, LKAAEAR1, TEP1, DSPP, IL17RC, KLK5, PTGES2, TSSK1B,
TMEM270, MPIG6B, DOK2, ACOT11, CPTP, KERA, HLA-J, ABCB8, MCRIP2, TRAF3IP2, SRPK3, C9orf50, HADHB, IHH, HLA-C, PERM1, SHISA5, EFCAB5, ALOXE3, EFHD2, GBGT1, GOLM2, SNAI1, NUBP1, LOC286178,
IL10, SNORA71B, ZNF469, IKBKE, RHCG, SLC61A1, C20orf96, YIF1B, IL1R2, KAZALD1, FXYD1, ADCY8, LINC02693, DLGAP1, CAST, SMTN, CIMAP3, ATP10D, TTC38, TPMT, SUSD3, KANK3, VPS13D, CSKMT, GTF2E2,
SLC66A1LP, HCK, OAZ3, RABEP2, IMP4, ARHGEF3, HLA-B, PEX10, PLK5, PCTP, ROBO4, KIF1C, PLEKHB2, PBOV1, MICOS13, PPM1F, DFFA, GPATCH4, GCGR, CHRDL1, CIB4, ARRDC2, SRXN1, TMEFF2, SPEG,
PHLDB1, CTAG2, TBXAS1, SCYL1, KIAA2013, MDFI, STAM2, RIPK3, RAB21, MTNR1B, TLL2, PRNP, MYDGF, LY6E, SEMA7A, REST, ORM1, GLRX, NXPE1, GMFG, CALML5, CACNG5, FAH, CASP16P, TMEM267,
AP2S1, MAGEA4, RPS6KA4, CAPN11, TRPM4, FXYD5, NADK, EFNA4, ATF7, PML, ARL1, PRKD2, RHBDF2, BCAP29, RIOX2, PGPEP1, PCK1, CASQ2, CBR3, KRT222, SLC5A1, IFI35, GMPPA, ACTN2, ZDHHC5,
ELF1, CTSD, NTN1, HLA-F, TCIRG1, JPH2, MRPL20, TMEM109, PEX14, ANXA11, EXOC3, SLC6A18, TSPAN9, CD5L, ADAM15, GPR37L1, MICA, MLKL, ZNF683, MAPK11, TMEM120A, PCDHB17P, GDF3, WIPI1, SLC19A1,
BLOC1S3, CD82, KPLCE, MOB3A, FAM174C, CLDN8, ALDH18A1, EEA1, CMTM6, KCNQ1OT1, TRIP4, A1CF, MOS, FAM3B, FANK1, RELB, SERTAD1, MCHR1, MUC2, SRD5A2, MAPKAPK3, LOC338963, GRINA, CCDC85B, ZNF593,
TMEM9B, VENTX, BCL2L12, MICALL1, CYP4V2, USB1, MAN2B1, NIT2, SLC6A5, RBCK1, PSMB10, IMPG2, HLA-G, MMP17, NFKB2, TRAF3, LYL1, TSPAN10, LYSMD3, MCFD2, LRRC32, PTGDS, NPM1, IQSEC2, METTL1,
ITPR2, EIF3D, CCL13, SUPT5H, EHBP1L1, PLIN3, ADIG, LOC100286922, CAPSL, CD99, RAPGEF3, CTSL, IRF5, A4GALT, INSL4, PISD, B2M, TMEM52B, NR0B1, MIR497HG, GALNT10, RARRES2, BAIAP3, CYP4F22, MED15,
SMPD1, CCDC9, LOC339593, SLC28A1, NFS1, SBNO2, CR1L, PCAT4, SIRPD, ZNF214, CUBN, SLC5A5, M6PR, NR1D1, ABITRAM, MIR23AHG, P2RX4, AHRR, BBC3, SLC30A2, DGKQ, MRPL4, RRBP1, LATS2, AQP2,
ACTR2, CAPN8, EIF2AK4, EPHB6, ABHD4, CYP2E1, NPY4R, TLR5, BPNT2, CASP8, FLII, GDPD2, CISD3, ETV6, ARAP3, MOB3C, LIMK1, SNX21, ZNF598, LMNTD2, MAST3, FAM24A, IL1RAP, LY6G6C, NOSIP,
CASP4, OAF, TGM6, LOC285692, SLC6A13, VMP1, DTX3L, TRIM56, SP110, WHRN, RBBP8NL, SSU72, ABO, EXOSC10, ANXA7, PWP1, PSEN2, C10orf67, PTRH1, SPATA31F1, FEZ2, B3GNT6, PSMC4, FBXO6, PGD,
MYH9, FKBP11, FCER1G, UNC93B1, CLCNKB, HBD, IGLV4-3, MBNL1, SCO2, SYPL1, CLTB, DNAJC8, TMBIM1, AA06, GFI1B, MYC, MFSD12, SPOCD1, UBQLNL, TAP2, MYBBP1A, COPB1, IL12RB1, PLIN4, RIT1,
CPXCR1, DNAH1, CTSB, LTC4S, ACTG1, PEX16, SYCP3, IL27RA, MTMR6, RNPEPL1, RFPL3, DUSP6, SLC4A9, DES, MCRS1, SURF4, IRGM, FOXP3, GSX2, DEF8, IFI30, PHF19, ZIC1, WFDC3, FPGS,
SFRP4, MMADHC, TTLL2, ARF3, SLC26A4, GFER, PRKAG1, WDR81, SNHG3, PACS1, SFT2D1, TRIM5, NPFF, MMP14, NABP1, FIS1, MIR99AHG, MT1X, HTR2A, LINC02877, PDE4A, NCLN, NSFL1C, COLGALT1, VPS18,
ITGBL1, CSRNP1, RAB35, SH3BP5, CROT, CAMKK1, NPAS1, PIEZO1, PLPP5, C10orf53, C14orf180, HAS1, GLRX3, CAPN5, IL24, SPRR2G, MUC6, SCARB1, POMGNT1, PRRX2, ASL, PTPN23, FUT7, SYS1, DHRS7B,
RPP40, WTIP, DNAJB1, AMZ1, FKBP1A, FER1L4, ZFP36, GPR162, LMOD3, CSRP1, TXNRD2, STING1, GCOM1, RHOC, CPT1A, CCDC86, CES3, RHOG, ASIC5, TAPBP, DDA1, PES1, DEFB118, PDE7B, ANXA2,
UFD1, LOC100506504, NTRK1, TMEM138, OLR1, LDAF1, OPRL1, SPSB2, MED8, ALX1, MKNK1, LMTK3, RNF10, FREY1, LOC100505853, TSLIG3C, CCND2, CLEC3B, STARD13, ARHGEF18, YBX3, QKI, SIRT7, ASAH1, PXDNL,
UTRN, TDRD7, LGALS9, EEF1D, DYNLL1, DCUN1D3, GSTO1, TMED9, STIMATE, TMEM147, IZUMO4, PRM2, PIGB, MYBPC3, CD151, EBNA1BP2, SLC10A3, IQCF1, SAMD9, PEA15, NIP7, PLXNA4, LRRK1, SLC25A24, MPL,
CAPS, FAM43B, PSG4, LRRC18, NPPB

Gene list: HCC33
cell line derived from lung (Cancer Cell Line Encyclopedia)
